GO term: 1-phosphatidylinositol 4-kinase activity
Species: Homo sapiens
Database: Gene Ontology annotations
Description: Catalysis of the reaction: a 1-phosphatidyl-1D-myo-inositol + ATP = a 1-phosphatidyl-1D-myo-inositol 4-phosphate + ADP + H+.
Identifier: GO:0004430
Synonyms: phosphatidylinositol 4-kinase activity; PI 4-kinase activity; PI4-kinase activity; PI4K; PI4K-alpha activity; PtdIns-4-kinase activity
Parent terms: is a phosphatidylinositol kinase activity
Aspect: molecular function
Evidence codes: EXP inferred from experiment; IBA biological aspect of ancestor; IDA direct assay; IEA electronic annotation; ISS sequence or structural similarity; TAS traceable author statement

Genes annotated directly (4):
- PI4K2A (phosphatidylinositol 4-kinase type 2 alpha): enables, IDA PMID:11279162; IDA PMID:11923287; IDA PMID:12324459; EXP PMID:20388919; 5 more
- PI4K2B (phosphatidylinositol 4-kinase type 2 beta): enables, IDA PMID:11923287; IDA PMID:12324459; TAS; IEA; 1 more
- PI4KA (phosphatidylinositol 4-kinase alpha): enables, EXP PMID:10101268; IDA (part of phosphatidylinositol phosphate biosynthetic process; occurs in plasma membrane; has input 1-phosphatidyl-1D-myo-inositol(1-); has output 1-phosphatidyl-1D-myo-inositol 4-phosphate(3-)) PMID:23229899; TAS; IEA; 2 more
- PI4KB (phosphatidylinositol 4-kinase beta): enables, IDA PMID:11277933; IDA (has input 1-phosphatidyl-1D-myo-inositol; has output 1-phosphatidyl-1D-myo-inositol 4-phosphate(3-)) PMID:11277933; IDA PMID:27009356; IDA (part of phosphatidylinositol phosphate biosynthetic process; occurs in cytoplasmic side of trans-Golgi network membrane; has input 1-phosphatidyl-1D-myo-inositol(1-); has output 1-phosphatidyl-1D-myo-inositol 4-phosphate(3-)) PMID:37460527; 5 more
